GO term: 7SK snRNP
Species: Mus musculus
Database: Gene Ontology annotations
Description: A ribonucleoprotein complex that contains the 7SK snRNA. The 7SK snRNP plays a central role in RNA polymerase II elongation control by regulating the availability of active P-TEFb.
Identifier: GO:0120259
Synonyms: snRNP 7SK
Parent terms: is a small nuclear ribonucleoprotein complex
Aspect: cellular component
Evidence codes: IEA electronic annotation; ISO sequence orthology

Genes annotated directly (3):
- Hexim1 (hexamethylene bis-acetamide inducible 1): part of, IEA; ISO
- Larp7 (La ribonucleoprotein 7, transcriptional regulator): part of, ISO
- Mepce (methylphosphate capping enzyme): part of, IEA; ISO
